# MP_DECREASED_INTERLEUKIN_12_SECRETION

Organism: Mus musculus
Source: MSigDB 2026.2.Mm, Mammalian Phenotype Ontology

reduction in the production or release of a heterodimeric cytokine that plays a role in innate and adaptive immune responses; it is produced by dendritic cells, macrophages and a variety of other immune cells and plays a role in the stimulation of interferon-gamma production by T-cells and natural killer cells

Members (31):
- Tlr2 (toll-like receptor 2)
- Spp1 (secreted phosphoprotein 1)
- Tnip1 (TNFAIP3 interacting protein 1)
- Trpm2 (transient receptor potential cation channel, subfamily M, member 2)
- Marchf1 (membrane associated ring-CH-type finger 1)
- Apba3 (amyloid beta precursor protein binding family A member 3)
- Cd36 (CD36 molecule)
- Tlr6 (toll-like receptor 6)
- Cd28 (CD28 antigen)
- Klra17 (killer cell lectin-like receptor, subfamily A, member 17)
- Lat2 (linker for activation of T cells family, member 2)
- Bcl3 (B cell leukemia/lymphoma 3)
- Mex3c (mex3 RNA binding family member C)
- Myd88 (myeloid differentiation primary response gene 88)
- Trib1 (tribbles pseudokinase 1)
- Nfkbiz (nuclear factor of kappa light polypeptide gene enhancer in B cells inhibitor, zeta)
- Ccr6 (C-C motif chemokine receptor 6)
- Traf6 (TNF receptor-associated factor 6)
- Clec4b1 (C-type lectin domain family 4, member b1)
- H2-Ab1 (histocompatibility 2, class II antigen A, beta 1)
- Gadd45b (growth arrest and DNA-damage-inducible 45 beta)
- Clic4 (chloride intracellular channel 4)
- Mir378b (microRNA 378b)
- Flt3 (FMS-like tyrosine kinase 3)
- Gstt2 (glutathione S-transferase, theta 2)
- Mavs (mitochondrial antiviral signaling protein)
- Tnfrsf9 (tumor necrosis factor receptor superfamily, member 9)
- Il15 (interleukin 15)
- Slc15a4 (solute carrier family 15, member 4)
- Siglec1 (sialic acid binding Ig-like lectin 1, sialoadhesin)
- Peli1 (pellino 1)

Exact source: MP:0008664
